# HIST1H3A

Organism: Homo sapiens
Source: Harmonizome dataset Hub Proteins Protein-Protein Interactions
Set type: hub protein
Association: protein-hub protein associations from aggregated protein-protein interaction data
Measurement: association by data aggregation

histone cluster 1, H3a. Histones are basic nuclear proteins that are responsible for the nucleosome structure of the chromosomal fiber in eukaryotes. This structure consists of approximately 146 bp of DNA wrapped around a nucleosome, an octamer composed of pairs of each of the four core histones (H2A, H2B, H3, and H4). The chromatin fiber is further compacted through the interaction of a linker histone, H1, with the DNA between the nucleosomes to form higher order chromatin structures. This gene is intronless and encodes a member of the histone H3 family. Transcripts from this gene lack polyA tails; instead, they contain a palindromic termination element. This gene is found in the large histone gene cluster on chromosome 6p22-p21.3. [provided by RefSeq, Jul 2008] (NCBI Entrez Gene Database, 8350)

Genes (120):
AIRE, ALL1, ANP32A, ASF1A, ASF1B, ASH1L, ASH2L, ATRX, ATXN7, AURKA, AURKB, AURKC, BAZ1B, BPTF, BRD7, CALCOCO1, CARM1, CBX1, CBX2, CBX3, CBX5, CBX7, CDYL, CHAF1A, CHAF1B,
CHD1, CHD3, CREBBP, CTCFL, CUL4A, DAPK3, DDB1, DEK, DNAJC9, DNMT3A, DYRK1A, EED, EGFR, EGLN1, EHMT1, EHMT2, EID1, EP300, ERCC6, EZH2, GATAD2A, GATAD2B, GRB2, GRIP1, H3C1,
H4C1, HASPIN, HAT1, HDAC1, HDAC2, HNF1B, IPO4, JAK2, KAT2A, KAT2B, KAT6A, KAT7, KAT8, KDM1A, KDM4A, KDM4C, KMT2A, MAP3K20, MAPK1, MAPK14, MBD1, MEN1, MSL3, MTA2, MYOD1,
NASP, NCOR1, NPM1, NR1H4, PAK1, PARP10, PAX5, PAXIP1, PBK, PELP1, PHF1, PHF8, PIM1, PKN1, PPIE, PRKCD, PRKCQ, PRMT5, RAD51B, RBBP4, RBBP7, RCOR1, ROCK1, RPS6KA3, RPS6KA5,
SET, SETD2, SETD7, SETDB1, SIRT2, SIRT7, SMARCA1, SMARCA5, SPHK2, SUV39H1, TAF1A, TAF1B, THAP7, TLK1, TSSK6, UBR7, UHRF1, VRK1, WDR5, WWC1

Link: http://www.ncbi.nlm.nih.gov/gene/8350
